Organism: Arabidopsis thaliana
Source: Gene Ontology annotations
Aspect: biological process
Evidence codes: IEA electronic annotation; IMP mutant phenotype

Genes annotated directly (2):
- CAX1 (cation exchanger 1): involved in, IMP PMID:19098009; IEA
- CAX3 (cation exchanger 3): involved in, IMP PMID:19098009; IEA

Complexes and other annotated entities (3):
- CAX3 homodimer: involved in, IMP PMID:19098009
- CAX1 homodimer: involved in, IMP PMID:19098009
- CAX1-CAX3 complex: involved in, IMP PMID:19098009

Further genes annotated to more specific terms (1):
NHX8

GO term: lithium ion transport
The directed movement of lithium ion into, out of or within a cell, or between cells, by means of some agent such as a transporter or pore.
Identifier: GO:0010351
Synonyms: lithium transport
Parent terms: is a metal ion transport
Child terms with annotated genes: lithium ion transmembrane transport (1)
